Organism: Rattus norvegicus
Source: Rat Genome Database disease ontology annotations
Evidence codes: ISO sequence orthology

Genes annotated directly (1):
- C18h18orf32 (similar to human chromosome 18 open reading frame 32): ISO from OMIM

Disease: Glycosylphosphatidylinositol Biosynthesis Defect 25
A glycosylphosphatidylinositol biosynthesis defect caused by homozygous mutation in the C18ORF32 gene on chromosome 18q21.
Identifier: DOID:9003554
Synonyms: GPIBD25; neurodevelopmental disorder with hypotonia and contractures
Parent terms: is a Muscle Hypotonia; is a Glycosylphosphatidylinositol Deficiency; is a Developmental Disabilities
